Organism: Homo sapiens
Source: Harmonizome dataset GO Cellular Component Annotations 2023
Set type: cellular component
Association: gene-cellular component associations from curated gene annotations
Measurement: association by literature curation

Genes (12):
- TRAPPC2B (trafficking protein particle complex subunit 2B)
- TRAPPC13 (trafficking protein particle complex subunit 13)
- TRAPPC4 (trafficking protein particle complex subunit 4)
- TRAPPC12 (trafficking protein particle complex subunit 12)
- TRAPPC2L (trafficking protein particle complex subunit 2L)
- TRAPPC6A (trafficking protein particle complex subunit 6A)
- TRAPPC2 (trafficking protein particle complex subunit 2)
- TRAPPC3 (trafficking protein particle complex subunit 3)
- TRAPPC5 (trafficking protein particle complex subunit 5)
- TRAPPC11 (trafficking protein particle complex subunit 11)
- TRAPPC8 (trafficking protein particle complex subunit 8)
- TRAPPC1 (trafficking protein particle complex subunit 1)

Gene set: TRAPPIII protein complex
A complex that functions in anterograde transport at the Golgi and also regulates autophagy. In yeast it includes at least the following subunits: Bet3 (as homodimer), Bet5, Trs20, Trs23, Trs31, Trs33, Trs85. TRAPPIII may include further, as yet undescribed, proteins. (Gene Ontology, GO_1990072)
Link: http://amigo.geneontology.org/amigo/term/GO:1990072
